Organism: Caenorhabditis elegans
Source: WormBase phenotype annotations

Genes whose perturbation gives this phenotype (66):
- adr-1 (A-to-I RNA editing regulator adr-1): (allele) WBPaper00056617
- cbp-1 (Protein cbp-1): (allele) WBPaper00026863
- cdr-1 (CaDmium Responsive): (allele) WBPaper00041036
- daf-1 (Cell surface receptor daf-1): (allele) WBPaper00000635
- daf-4 (Cell surface receptor daf-4;Serine/threonine-protein kinase receptor;receptor protein serine/threonine kinase): (allele) WBPaper00002149
- daf-7 (Dauer larva development regulatory growth factor daf-7): (allele) WBPaper00000635; (allele) WBPaper00002149
- daf-8 (Smad protein daf-8): (allele) WBPaper00002149
- egl-13 (HMG box domain-containing protein;Transcription factor egl-13): (allele) WBPaper00000635
- egl-14: (allele) WBPaper00000635
- egl-15 (Myoblast growth factor receptor egl-15;receptor protein-tyrosine kinase): (allele) WBPaper00000635; (allele) WB:WBVar00090177; (allele) WB:WBVar00317404; 1 more
- egl-17 (uncharacterized protein): (allele) WBPaper00000635
- egl-18 (Putative transcription factor egl-18): (allele) WB:WBVar00089292
- egl-19 (Voltage-dependent L-type calcium channel subunit alpha): (allele) WBPaper00000635
- egl-2 (Potassium voltage-gated channel protein eag): (allele) WBPaper00000635
- egl-20 (Protein Wnt): (allele) WBPaper00000635
- egl-23 (Potassium channel domain-containing protein): (allele) WBPaper00000635
- egl-24: (allele) WBPaper00000635
- egl-26 (Egg-laying defective protein 26): (allele) WB:WBVar00089528
- egl-27 (Egg-laying defective protein 27;GATA-type domain-containing protein): (allele) WBPaper00000635
- egl-28: (allele) WBPaper00000635
- egl-3 (Neuroendocrine convertase 2): (allele) WBPaper00000635
- egl-30 (Guanine nucleotide-binding protein subunit alpha): (allele) WBPaper00000914
- egl-31: (allele) WBPaper00000635
- egl-32: (allele) WBPaper00000635
- egl-33: (allele) WBPaper00000635
- egl-34: (allele) WBPaper00000635
- egl-36 (Potassium voltage-gated channel protein egl-36): (allele) WBPaper00000635
- egl-37: (allele) WBPaper00000635
- egl-38 (Paired box protein 5 homolog): (allele) WBPaper00000635
- egl-5 (Homeobox protein egl-5): (allele) WBPaper00000635
- egl-6 (G-protein coupled receptors family 1 profile domain-containing protein): (allele) WBPaper00000635
- egl-7: (allele) WBPaper00000635
- egl-8 (1-phosphatidylinositol 4,5-bisphosphate phosphodiesterase;1-phosphatidylinositol 4,5-bisphosphate phosphodiesterase beta egl-8;Phosphoinositide phospholipase C): (allele) WBPaper00000635
- F55A8.7: (allele) WB:WBVar00089292
- fcd-2 (FANCD2): (allele) WB:WBVar00250302
- flr-5: (allele) WBPaper00035174
- ftt-2 (14-3-3 domain-containing protein;14-3-3-like protein 2): (RNAi) WBPaper00027682
- gpla-1 (Bursicon): (allele) WBPaper00035174
- her-1 (Protein her-1): (allele) WBPaper00000635
- hsf-1 (Heat shock transcription factor hsf-1): (RNAi) WBPaper00006111
- ife-4 (Eukaryotic translation initiation factor 4E-4): (allele) WB:WBVar00249714
- jun-1 (BZIP domain-containing protein;Transcription factor jun-1): (allele) WB:WBVar00251012
- kin-4 (non-specific serine/threonine protein kinase): (allele) WB:WBVar00250068; (allele) WB:WBVar02149896
- lin-29 (C2H2-type domain-containing protein;Zinc finger transcription factor lin-29): (allele) WBPaper00000635; (allele) WBPaper00001396
- lin-7 (Protein lin-7 homolog): (allele) WBPaper00000635
- mtm-3 (Phosphatidylinositol-3,5-bisphosphate 3-phosphatase MTMR3): (RNAi) WBPaper00031664
- ned-8 (Ubiquitin-like protein NEDD8): (RNAi) WBPaper00004363
- nmgp-1 (Neuronal Membrane GlycoProtein): (allele) WBPaper00062210
- numr-1 (PB1 domain-containing protein): (allele) WBPaper00036303
- ost-1 (Kazal-like domain-containing protein;SPARC): (RNAi) WBPaper00003285
- paqr-2 (Adiponectin receptor protein): (allele) WBPaper00000635
- pnc-1 (nicotinamidase): (allele) WBPaper00061981
- sbp-1 (Processed sterol regulatory element binding protein sbp-1): (RNAi) WBPaper00035503
- sdc-1 (C2H2-type domain-containing protein;Zinc finger protein sdc-1): (allele) WBPaper00000635
- sel-12 (Presenilin sel-12): (allele) WBPaper00005802
- shc-1 (SHC-transforming protein homolog 1): (allele) WBPaper00032241
- syd-2 (Liprin-alpha): (allele) WB:WBVar00091522
- ubc-12 (NEDD8-conjugating enzyme ubc-12): (RNAi) WBPaper00004363
- ula-1 (NEDD8-activating enzyme E1 regulatory subunit): (RNAi) WBPaper00004363
- unc-16 (JNK-interacting protein): (allele) WBPaper00000635
- unc-53 (Adapter protein unc-53;Calponin-homology (CH) domain-containing protein): (allele) WBPaper00000635
- unc-54 (Myosin-4): (allele) WBPaper00000635
- unc-59 (Septin): (allele) WBPaper00000635
- unc-85 (putative histone chaperone asf-1): (allele) WBPaper00000635
- unc-86 (Transcription factor unc-86): (allele) WBPaper00000635
- utx-1 (JmjC domain-containing protein): (allele) WBPaper00040076

Phenotype: bag of worms
A worm carcass is formed with retained eggs that hatch inside.
Identifier: WBPhenotype:0000007
Parent terms: is a bloated
